# DMH-1

Organism: Homo sapiens
Source: Probes & Drugs

Targets (6):
- ACVR1 (activin A receptor type 1): biochemical pActivity 6.97
- ACVR1B (activin A receptor type 1B): biochemical pActivity 5.02
- ACVRL1 (activin A receptor like type 1): biochemical pActivity 7.57
- BMPR1A (bone morphogenetic protein receptor type 1A): biochemical pActivity 6.62
- BMPR1B (bone morphogenetic protein receptor type 1B): biochemical pActivity 7.32
- TGFBR1 (transforming growth factor beta receptor 1): biochemical pActivity 5.22
